# p1B part of the periaqueductal gray

Organism: Mus musculus (genes given as human orthologs)
Source: Harmonizome dataset Allen Brain Atlas Adult Mouse Brain Tissue Gene Expression Profiles
Set type: tissue
Association: gene-tissue associations by differential expression of gene across tissues
Measurement: gene expression by in situ hybridization

High expression (529):
FAM161A, ORAI1, GHSR, TWIST2, PNLIPRP1, ATP13A1, CCR8, LRRC24, ZNF385A, UCN, TMX3, PAWR, ASCC1, CHDH, NTN3, MRGPRD, PSMB1, OTOA, POSTN, MROH6, TNFRSF13C, TPH1, PCDH11X, DGKQ, POC1B,
LSS, ARHGAP19, NENF, TTC39B, CSNK1G3, SARS1, TMEM40, CHPF2, KRT32, TAAR5, BAP1, ODAM, CTBS, AXDND1, TUBB3, BBS4, FAM8A1, SETX, ACMSD, EIF3I, INTS3, POPDC1, NEURL3, PEG3, CLSTN3,
CPSF1, POLE, ZNF652, PPTC7, SPIN4, MON1B, EXOSC10, SLC13A2, GFRA1, MLLT11, CNTRL, PDCD2, GMNC, VPS18, PLOD1, DECR2, MGST2, NFS1, COL4A2, ESRRB, PKHD1L1, FOXA2, COX7A2L, THADA, C18orf54,
CCNE1, STARD10, GYS2, ZNF43, LRCH2, HSPA9, BICD1, PPP1R3D, HACD4, TMEM61, ALG14, TENT5A, AP3M1, MAP2K3, PGRMC2, CHCHD7, UBAP2, CASTOR2, RPS17, GLB1L, KRIT1, MRPL57, RB1CC1, MAP4K2, CCER1,
SLC4A3, GSPT2, ANKRD24, EPB41L4A, IQCJ, RWDD3, RING1, TH, SS18, RLN3, ZNF592, XPO6, HEXD, ADAMTS16, RPAP1, DDX3X, PGAM1, TMEM89, FAM161B, HSPE1, ATG5, LRRC8B, EIF1AX, DNAJA3, GATAD1,
HK3, EXOC1, SLC39A13, PADI4, LTBP3, ZFP2, POLR3A, RCN2, WDFY4, NOS3, SNRPN, ZNF692, CGREF1, GOT1, CIDEA, HSPBP1, TMEM256, PTCHD1, TREM1, COL11A1, EBF3, TIFA, USHBP1, PPT2, SPRED2,
CDADC1, OR11H6, PCDHA3, SLC46A2, GOT2, NRG3, CHFR, DCSTAMP, TBC1D16, CYP27B1, KDM4C, RFX7, CYP2C9, CCDC66, P2RY1, OSBPL9, IL1B, FARSB, EPAS1, APEH, DALRD3, PILRB, ADAMTS10, RCHY1, UGT1A1,
OR51D1, TBC1D5, FOXA1, ANG, URM1, GRINA, MRPL3, TGFBR1, SERPINB4, TELO2, ARRDC3, AGRN, LTA4H, NAP1L3, MTPAP, ATP1B1, TMX2, DOHH, SLC9B2, ABRACL, TSPAN12, SNX13, ZFYVE16, XRCC3, NIF3L1,
TAS2R31, PXK, RUFY1, STAU2, USP31, EGF, IDH3G, ANKS1A, JAG1, ADCK1, MAGEE1, VAMP2, IFT88, NOVA1, PHEX, RBPJ, CCDC61, CREBZF, TRAPPC12, ACP6, PTP4A2, NLRP12, KIF3A, BLTP1, SNX6,
IKZF4, CDH20, SMCO1, N4BP3, MALL, MAST2, RAPGEF6, TBCE, ZNF773, TNNT2, SNRNP48, SKIC8, PJA1, NRIP2, SPMAP1, PPP1R16A, COLEC10, PTBP2, ARHGEF15, RNF145, TMEM126A, RIT2, UQCRC1, RET, ELOVL6,
PLB1, TRMT2B, C2orf68, VPS4B, DMBX1, MPZL1, PDCL3, SPSB2, TUBGCP3, KCNJ2, ACTL6A, TRIP11, TAS2R41, FMO2, OGFOD2, RAB11A, LARP7, GPX5, MTF2, ZMYM2, HLTF, CDH22, WDCP, SERINC1, SHMT2,
TUBD1, UGDH, TMED6, CA13, GLB1, PATL2, YARS2, EXOC3, DENND10, WIPF2, PMVK, AASDHPPT, PARPBP, CLNK, ZBTB2, ZIC3, HELQ, AKAP8, COBLL1, GLDN, MARCHF1, BPNT2, SNX33, EXOSC5, WWP2,
SCG5, BIRC6, INPP5J, LIMK2, RASSF6, MROH1, HK1, SPO11, TRPA1, USP40, DNAH5, DPH2, BATF3, PNPT1, ARL2BP, PKLR, SLC22A16, ZFP62, SEMA6C, CR2, USH2A, CBFA2T2, FAU, BMERB1, P2RY14,
SMG6, USF3, KDM5A, CERT1, ANKLE2, TMEM127, SLX4IP, SEMA5B, RHBDL2, AMBN, PCDHA1, BNIP2, CCDC184, FGGY, UHMK1, SLC39A7, ZNF605, HPN, ZKSCAN2, IRF6, CDC23, DNASE1, C1QL2, NUDT12, AKR7A2,
COLGALT1, NDUFC1, GUSB, KIF21B, XBP1, MAN1B1, LAMP3, ATG2B, PAIP2, KRTCAP2, STARD9, RAC2, MRPL4, C17orf67, PARP4, RBM45, HSDL1, ARHGEF6, NPAS1, KCNU1, RLIM, CDK10, ARFGEF2, S100G, FLNB,
ZNF804B, SSMEM1, ANKRD55, VAPB, SSUH2, SLC2A8, ATP6V1G2, HACL2, CACYBP, GPALPP1, WDHD1, GRK2, CEP126, C5AR2, AICDA, PNOC, ADH4, ADGB, SPNS3, LEFTY2, SNAP47, TAB1, TSPAN11, PDCD6, OR6N1,
WDR75, IL1RN, SLC12A6, VMO1, HCRTR2, HAPLN2, GMPS, CREB3, SLC5A8, LTAP1, TTLL10, MIX23, MTOR, ATPAF2, PCID2, SMAP2, CMA1, ZMAT3, RTF1, NCAPH2, NSUN3, MRPL19, SPPL2C, AMTN, ARHGEF40,
NTN4, PSTPIP2, GABRG2, MRM2, NOP10, OR51F2, AHCTF1, SPTSSB, MECP2, LANCL3, FANCI, TM2D3, ZNF616, ANTKMT, COL16A1, SPG11, RBM41, PPP1R3F, OR2V2, PLIN1, CAPN7, RBMS1, TIMP4, SLC6A3, DCTN1,
CMAS, PRPF18, NCKAP1, SCAF11, SCN11A, KIF24, CEP128, FNDC10, COX17, MARK4, ZNF665, PLEKHM2, CLPP, ADAM2, TXNDC17, TMEM260, ASNSD1, MUC6, SLC2A2, IDE, EN1, PHB2, ACADVL, ZNF521, ZW10,
NECTIN2, HYOU1, RPS24, ARHGEF10, RSAD2, CERS2, MKLN1, TRIM56, GABRA1, NCAPG2, SLC35H1, DDC, MID2, LETM1, DPEP2, NAGPA, SDF2, SAV1, TAFAZZIN, TUBGCP6, ATF5, HDAC6, ITGAD, TMTC4, UBL4B,
C17orf75, WTIP, PFKFB2, KCNK9, FAM120B, DDX47, KLF11, CREBRF, H2AC15, SACK1H, ANKRD22, TM4SF1, QNG1, RPL10, C1D, CIB2, NAA80, EDIL3, PSMA6, OGDHL, SHCBP1, LNPEP, HMCN1, LGSN, NUDT15,
PTPN14, MCRIP1, RAD1, MVK

Low expression (645):
NRXN1, ROR2, TDRD3, C1orf162, TGM1, TMEM150B, SATB2, TEX12, ZC3H12B, HOXD4, KLHL28, TRPM8, XKR7, IL17RD, SAMD8, ZFYVE26, PTGR1, SOX30, LIAT1, RNF181, ITPRIPL1, FBXO48, ANO9, ATP23, STARD8,
SLC25A45, RAPGEF3, TIPE2, FAM162B, SLC6A2, GPR143, ATXN1, FCMR, HPSE, ADRA2A, TEX55, FGF8, C3, RADX, CYP4A22, GATA4, GPR88, MS4A5, C1QA, CFAP70, B3GALT2, DDN, ALG10, PRRG1, CCR3,
LARP4B, SULT1B1, BCL2L10, MINDY2, CPN1, HOGA1, MOGAT1, SNX7, SOST, ZNF322, BRS3, MYOC, TMEM88, CFL1, GNPDA2, LCP2, ECM2, GBP4, SMPX, VSX1, THAP11, B4GALT2, GCAT, POLR2G, MAJIN,
SGCA, SP6, HOXB9, GRK1, C8G, FABP6, LXN, ARID3A, ZHX2, PXDN, PTK2B, C19orf18, VASN, PLAG1, MFAP1, GGH, TAAR2, PRSS22, SPTY2D1, PROKR2, ANKRD40, C2orf81, RBPJL, RBM28, TNFRSF1A,
PLA2G4F, THBS2, KRT34, CERS6, UBA7, NCKAP1L, PRP4K, CPLX3, MALSU1, MMP23B, POU2AF2, PWWP2B, CIITA, CDKL3, HAS1, LIMA1, NASP, RNF133, TXLNB, PLA2G2F, U2SURP, ING4, ESR2, ALOX12, THRSP,
DDX46, NEK6, IDO2, FBXO17, NEUROD2, FITM1, DIRAS2, S100A5, CORO1A, SMAD3, PRKD3, WWC1, KRTAP13-2, TERT, C12orf56, CCL13, LCMT2, GPATCH8, ADGRD1, MTX1, CD28, MYF5, IL2RA, SERTAD2, NFKBID,
MTMR2, TLR6, EVPL, GTF3C4, HOXB2, ACOT1, ARFRP1, KRT25, VEGFC, CYP1B1, TMEM107, INO80C, ZCCHC8, TBX19, ZNF780B, PNKP, INSM2, DELE1, GAPDHS, PARD3B, NUDT9, XAF1, BRMS1, MAS1, CPLX4,
TSPO2, DIPK2A, SF3B5, TMEM37, SLC30A2, MAPKAPK3, BCL9L, GGT6, GPR63, SERPINE1, RPL37, SLK, CITED2, SLC26A4, TMEM121B, ITIH1, MYBL2, C1orf198, AP4S1, CTDSPL, TPX2, IL24, RAI2, ZCCHC3, PLXND1,
CFTR, PCDHGC5, EDARADD, ZNF48, MRPS21, CEP95, DNAL1, MCM5, DHDH, GPR137C, SELENOK, WDR76, TAOK3, PEX11G, ZNF362, MARCHF10, CREB3L2, C16orf86, ARPP19, USP1, CCHCR1, RNF126, RNASE1, ERN1, DEF6,
PLA2G5, SP2, RTL4, RBM20, GPR183, PAX2, RASL10A, IFI44L, PFN4, NXN, RS1, KLK7, SERINC2, C2CD4A, RFC4, ASB12, PCLAF, GATB, NSD1, NIBAN2, NR1D1, NRN1L, MYL2, SHLD2, PXMP2,
PARP14, CNEP1R1, SEC14L3, NANS, HYCC1, CCDC166, ALS2CL, LOC646862, SPATA19, NMUR1, SLC3A2, CNKSR2, AEBP1, CDC42SE2, SNTA1, PDLIM4, COXFA4L3, HHIPL1, MARK2, ROCK1, TCEAL5, RNASE4, NAPA, S100A14, FAT4,
CATSPERD, C11orf86, TKTL1, TUFM, SLC13A4, PRSS27, CCT6B, TBR1, PODN, ESRP1, CCDC106, C5orf47, ZNF420, ZBTB24, PCDHB15, SH3BGRL, NFXL1, COX18, MYBPC3, TACC3, CLIP1, CYB5D2, CXorf65, HOXD3, PHYHIP,
GDI2, TMEM144, GAS7, LPAR4, GLP2R, ELOVL3, IKZF5, GIT1, PLA2G4D, ITPRIP, UBE2R2, HSF5, CAV2, MEGF10, ECD, SPIN1, PI16, H2AC25, MAMDC2, BORCS8, SLC35G1, ATP6AP1, RAB40B, DHRS3, MST1R,
UBE2B, GPR152, CLEC4M, PAX1, BET1L, GTF2H1, LCN12, TRH, MTIF3, POLI, HELZ, HFE, SSC5D, ALKBH5, FTSJ1, LIPI, TOR3A, OR13J1, DPEP1, GTF2E2, USP27X, CCL20, CDCA5, CTDNEP1, SLC44A1,
RSPH6A, TMCO5A, HSPB1, ACER1, UTS2R, SLC44A4, AP3S1, RGS20, TRIB1, LUC7L, CCDC12, PRSS46P, VNN1, CDKN2AIP, SFTPD, XKR4, TNNT3, BRME1, KHDRBS1, ISG15, MRPL55, ADGRF3, PIGA, SMARCAD1, DYNLRB2,
OC90, ARHGEF9, HSPB2, TMEM52B, TIGD5, RAP2B, GPR22, SEPTIN6, LGALS4, PGGT1B, NUMB, PDS5B, GFY, WRN, RRAGD, MRPL27, DUSP5, CLDN4, NEMP2, TLR7, SEC22A, FMOD, SLC66A1, CALML4, MZT1,
UBQLN3, CSRP2, SIGLEC10, TMEM132D, GOLGA2, CCR10, CRY1, FXN, SUGCT, SMCR8, MTPN, SERPINA10, ACE2, ZNF583, ETV1, METTL24, MAGEA11, DVL2, MRTFB, SMARCE1, CDC26, DUSP4, GARIN5B, ZBED3, LOC152586,
CD302, PARP3, RBM47, TSSK4, MAOA, ZC3H18, ABCE1, TRAPPC1, DRC5, HP, ADRB2, NAT2, MYO7A, SPMIP5, TMEM102, GNA13, PI15, MIEN1, MFSD8, TGM5, PTH, RBP1, C2CD3, XYLB, ULK4,
TGFBR3, CCPG1, ITGA1, STN1, CLEC6A, PATL1, B3GALT4, BRI3, TSPAN13, ARF4, METTL14, CFAP53, IHH, CAPN3, APBA2, RBBP8, KIF3B, YJU2B, RGL3, HACL1, NAPRT, RNF182, REEP6, CASP3, KIF17,
NME4, KLF10, PPEF1, DCAKD, CLN6, LOC100129520, CD40LG, CBLL1, ZP1, PCCA, ARL15, KPLCE, C1orf52, NOTCH2, CCDC9B, ANKLE1, CKMT2, SLC26A11, SACK1E, DMAC1, CASS4, TP53I11, ATF7IP2, SCMH1, ORC1,
FOSL2, WWC2, FGD4, FKBP8, RAB23, RPUSD4, TPK1, ADAMTSL1, SACK1F, ECRG4, RUNX1T1, NLRX1, RDH16, LCAT, AHR, PPP1R14B, APEX2, POLR3D, LOC100506944, TSPAN15, GFI1, GATA6, DEPP1, TMED7, ADGRG7,
MDH1B, SCRG1, THOC1, MACROD1, LRFN4, GJA3, OR13A1, MIER2, IGF2BP3, IFI16, SLC34A3, SIX1, ZMYND10, SLC16A2, GEMIN8, GSTM5, RUNDC1, NOL8, FKBP14, LYSMD1, JARID2, LRRC39, CIZ1, PLAT, BSND,
WDR13, MB21D2, CXCR3, KLHL30, NUP37, CYP4F12, MYL1, MNT, TNFRSF25, KCNK6, MS4A2, LPCAT2, HCK, DPP7, ST3GAL2, BRD2, CPS1, GNRH1, CFAP221, USH1C, CCDC158, POLR3C, RIN3, CCDC8, GRXCR2,
ELL3, ELMO3, KLC3, DUSP28, SFTPA1, FBXL8, FAM81A, ZNF282, USP36, CAMKK2, HOXC13, POU4F2, KLHL6, NKAPL, CCDC60, MANBAL, OVOS2P, SF3B3, KCNK5, RLBP1, SEC14L2, MTHFS, MRPL52, HCFC1R1, BCL2L14,
SIPA1L1, DHX57, CPPED1, KRT76, IRF2, CPSF4L, OR4K1, ZBTB46, PAX5, GPR39, PLA2G15, FBXL20, SLC16A7, STX19, C8orf74, TMC3, CCR1, IRAK4, EYA2, LHPP, MICAL2, RAB5B, NPAS4, WDR41, SLC7A8,
VGLL3, FKBP5, SLC25A38, CEP57, OR51A7, IFNG, PLCH2, MRPL40, EDNRB, ZBTB12, TPRG1, EPHX1, PPP2CB, MARS1, LRRC20, TSLIG2, PSPN, POFUT1, ACOT9, SPHK2
